GO0044548 s100 protein binding
Mus musculus, miEAA, miRWalk GO mature

microRNAs (10):
mmu-let-7b-5p, mmu-miR-124-3p, mmu-miR-149-5p, mmu-miR-15a-5p, mmu-miR-19b-3p, mmu-miR-24-3p, mmu-miR-297a-5p, mmu-miR-301b-3p, mmu-miR-30e-5p, mmu-miR-7b-5p
